Organism: Mus musculus
Source: TransmiR v3, ChIP-seq

Level 1: binding at a predicted promoter (2):
- mmu-mir-101c
- mmu-mir-6236

Level 2: binding at a promoter supported by high-throughput data (1):
mmu-mir-8119

Transcription factor: Srsf2 (serine and arginine-rich splicing factor 2)
